Gene list: TERALPHA
Species: Homo sapiens
Database: Harmonizome dataset MotifMap Predicted Transcription Factor Targets
Set type: transcription factor
Association: target gene-transcription factor associations predicted using known transcription factor binding site motifs
Measurement: association by computational motif search

Genes (97):
CRNDE, AKNAD1, FHIP1A, BMPR1B, CCDC33, JMJD8, ZBTB17, VWA7, YTHDC2, MELK, MIR182, NDUFA6-DT, WSB2, DEPDC5, L3HYPDH, GABRB2, ORAI1, SEMA6C, GLI1, RPAIN, TIA1, PEG10, PUF60, IRX2, NHS,
CPS1, GALE, THRB, DOCK4, TXN2, LOC100130298, ANAPC11, SF1, CHD3, IL38, RAI1, OSGEPL1, DNAH2, CNNM4, UBAP2, TRIP10, LRP5, SLC24A1, FLNC, TRPM2, SLC38A3, GSE1, BOC, PLIN5, HMGN2,
LOC100129924, PHF12, MLLT6, CIAO3, TBL3, MIR4257, TMEM106C, DOCK11, CDKN1A, AP1G2, SNCG, TEX44, PTPA, GSDMA, TCF19, SIRPA, POLR3GL, IDH3B, WBP4, PCBP4, MIR3129, LINC00639, ERI3, ARHGAP33, TNNT3,
ROR1, MROH6, WAS, ITGB1BP2, YPEL3, TRIM3, PLEKHM2, PLPPR1, CEBPB, CYC1, COPS7A, MIR4513, MYADM, COL17A1, NUP214, RFX4, PEX14, HNF1B, CARM1, FAT4, PIPOX, ADAR
